Phenotype: abnormal blastocoel roof morphology
Species: Xenopus laevis
Database: Xenbase phenotype annotations
Description: Any unspecified morphological anomaly of the blastocoel roof, such as, for example, abnormal shape or colour.
Identifier: XPO:0103221
Synonyms: abnormal morphology of blastocoel roof

Genes whose perturbation gives this phenotype (4):
- gpr4l.2.S (G protein-coupled receptor 4 like gene 2 S homeolog): mRNA injection PMID:26244992
- gpr4l.L (G protein-coupled receptor 4 like gene 1 L homeolog): mRNA injection PMID:26244992
- rhoa.L (ras homolog family member A L homeolog): mRNA injection PMID:26244992
- rhoa.S (ras homolog family member A S homeolog): mRNA injection PMID:26244992
